Organism: Homo sapiens
Source: Enrichr library Enrichr Users Contributed Lists 2020
Set type: gene lists contributed by users
Resource: https://maayanlab.cloud/Enrichr

Genes (129):
AACS, AASS, ABCA5, ANGPTL4, ANXA11, ARHGEF3, ARRDC3, ASCL1, ATF3, AXIN2, B3GAT2, BAHD1, BFSP1, BMF, BTG1, BTG2, CACNA1D, CACNA2D1, CCL4, CCL4L1, CCL4L2, CCNG2, CDC14A, CEBPB, CHL1,
CHST1, CLIP4, COL6A2, CPEB1, CRYAA, CRYAB, CRYBA2, CRYBA4, CTTNBP2, CXCL14, CXCR4, CYP26A1, CYP2U1, DAW1, DMRT3, DNM1, DOCK2, DOCK5, DOK5, ELMOD3, EPB41L4A, FBXO32, FEM1C, FOCAD, FOS,
FREM1, FSD1L, GADD45G, GALT, GOLGA5, GPR137B, GRIFIN, IFIH1, JUN, KCNG4, KCNJ13, KCTD9, KIAA0319, KLHL32, LBH, LLGL2, LMBRD2, LRRC56, MAFA, MAN2B2, MIB2, MKRN2OS, MLLT3, MSANTD1, MSH3,
MTRF1L, NAPB, NCKAP5, NEDD9, NMU, NREP, NTM, NTRK3, NUDT12, PAM, PAPSS2, PCARE, PCMTD1, PCSK5, PHF2, PIEZO2, PKIB, PKNOX2, PLBD2, PLCD4, PLEKHM3, POMT1, RERG, RS1, SESN3,
SIMC1, SLC1A7, SLC39A12, SLC44A1, SLC4A7, SLCO4A1, SPOCK3, SPOPL, ST7, STAMBP, STAT3, STRA6, SV2B, TAGLN, TBC1D24, TENM2, TENM4, TESC, TGFB2, TMEM132C, TMEM233, TNC, TRIM54, TRPM3, TTLL9,
UBE2J1, USP49, WNK2, YPEL5

Gene list: RPE reprogramming, dataset: 1642a68a2db75afc3f8b6e9b1ae0587e
